Organism: Danio rerio
Source: Gene Ontology annotations
Aspect: biological process
Evidence codes: ISS sequence or structural similarity

Genes annotated directly (2):
- riox1 (ribosomal oxygenase 1): involved in, ISS
- tmem53 (transmembrane protein 53): involved in, ISS

GO term: negative regulation of osteoblast differentiation
Any process that stops, prevents, or reduces the frequency, rate or extent of osteoblast differentiation.
Identifier: GO:0045668
Synonyms: down regulation of osteoblast differentiation; down-regulation of osteoblast differentiation; downregulation of osteoblast differentiation
Parent terms: is a negative regulation of cell differentiation; is a regulation of osteoblast differentiation
Regulates: negatively regulates osteoblast differentiation
